Neurod1
Mus musculus, miEAA, TransmiR Transcription factors precursor

microRNAs (175):
mmu-mir-101c mmu-mir-103-2 mmu-mir-106b mmu-mir-1191b mmu-mir-1192 mmu-mir-12182 mmu-mir-12185 mmu-mir-12188 mmu-mir-12191 mmu-mir-12194 mmu-mir-12201 mmu-mir-124-1 mmu-mir-128-1 mmu-mir-1291 mmu-mir-1306 mmu-mir-148b mmu-mir-153 mmu-mir-15b mmu-mir-16-2 mmu-mir-186 mmu-mir-1893 mmu-mir-1894 mmu-mir-1927 mmu-mir-1930 mmu-mir-1933
mmu-mir-1945 mmu-mir-1946b mmu-mir-1951 mmu-mir-1960 mmu-mir-1964 mmu-mir-1967 mmu-mir-1970b mmu-mir-1982 mmu-mir-210 mmu-mir-25 mmu-mir-26b mmu-mir-29b-2 mmu-mir-29c mmu-mir-300 mmu-mir-301a mmu-mir-3065 mmu-mir-3069 mmu-mir-3075 mmu-mir-3078 mmu-mir-3080 mmu-mir-3084-2 mmu-mir-3091 mmu-mir-3092 mmu-mir-3095 mmu-mir-3100
mmu-mir-3101 mmu-mir-326 mmu-mir-33 mmu-mir-331 mmu-mir-338 mmu-mir-339 mmu-mir-343 mmu-mir-345 mmu-mir-3473e mmu-mir-3572 mmu-mir-3618 mmu-mir-375 mmu-mir-376a mmu-mir-376b mmu-mir-376c mmu-mir-3971 mmu-mir-486b mmu-mir-488 mmu-mir-5100 mmu-mir-5113 mmu-mir-5121 mmu-mir-5122 mmu-mir-5124a mmu-mir-5133 mmu-mir-5619
mmu-mir-5621 mmu-mir-5623 mmu-mir-5627 mmu-mir-568 mmu-mir-6236 mmu-mir-6362 mmu-mir-6370 mmu-mir-6371 mmu-mir-6391 mmu-mir-6402 mmu-mir-6405 mmu-mir-6418 mmu-mir-6516 mmu-mir-654 mmu-mir-6540 mmu-mir-6541 mmu-mir-667 mmu-mir-670 mmu-mir-677 mmu-mir-684-1 mmu-mir-688 mmu-mir-6897 mmu-mir-6898 mmu-mir-6899 mmu-mir-6900
mmu-mir-6905 mmu-mir-6907 mmu-mir-6910 mmu-mir-6913 mmu-mir-6930 mmu-mir-6931 mmu-mir-6934 mmu-mir-6940 mmu-mir-6941 mmu-mir-6946 mmu-mir-695 mmu-mir-6952 mmu-mir-6955 mmu-mir-6957 mmu-mir-6958 mmu-mir-6967-1 mmu-mir-697 mmu-mir-6970 mmu-mir-6971 mmu-mir-6975 mmu-mir-6979 mmu-mir-6984 mmu-mir-6986 mmu-mir-6987 mmu-mir-6992
mmu-mir-6996 mmu-mir-6998 mmu-mir-6999 mmu-mir-700 mmu-mir-7008 mmu-mir-7015 mmu-mir-7020 mmu-mir-7021 mmu-mir-7026 mmu-mir-7028 mmu-mir-7032 mmu-mir-7035 mmu-mir-7036b mmu-mir-7038 mmu-mir-7041 mmu-mir-7052 mmu-mir-7055 mmu-mir-706 mmu-mir-7065 mmu-mir-7068 mmu-mir-7073 mmu-mir-7077 mmu-mir-7078 mmu-mir-7081 mmu-mir-7083
mmu-mir-7084 mmu-mir-709 mmu-mir-7090 mmu-mir-721 mmu-mir-7227 mmu-mir-7229 mmu-mir-7237 mmu-mir-759 mmu-mir-762 mmu-mir-7648 mmu-mir-7657 mmu-mir-7660 mmu-mir-7672 mmu-mir-7674 mmu-mir-7687 mmu-mir-7689 mmu-mir-7a-1 mmu-mir-8094 mmu-mir-8095 mmu-mir-8098 mmu-mir-8104 mmu-mir-8120 mmu-mir-876 mmu-mir-93 mmu-mir-9768
